Set: NCI H322M
Species: Homo sapiens
Database: Harmonizome dataset BioGPS Cell Line Gene Expression Profiles
Description: Human non-small cell lung cancer cell line. (BRENDA Tissue and Enzyme Source Ontology, BTO_0004182)
Set type: cell line
Association: gene-cell line associations by differential expression of gene across cell lines
Measurement: gene expression by microarray

High expression (672):
BBOX1, CYP4F3, CYP4F11, ALDH3A1, SPINT1, STK3, B3GALT4, PCDH7, FER1L4, HSF2BP, CLMN, TMPRSS11E, GABRP, SCAND1, DLG2, PPL, PTHLH, MAP2, GABRG2, RNF208, TSPAN1, PHF20, HEXIM1, MIR9-1HG, LHPP,
DHX35, PKP2, CEP250, SMURF1, CLDN9, STYK1, RBM39, PRSS8, ERO1B, ARTN, TTC9, C10orf88, PRSS22, UPK2, ERGIC3, STRAP, CPNE1, EDC3, RUSF1, MAP3K9, NFS1, ZNF592, CTNND1, SCNN1A, ERO1A,
TTI1, PEX13, WBP11, OAT, GCLC, CTSV, CYP1B1, MAP2K1, ERGIC2, TRPC4AP, GOLT1B, CLEC7A, SNRPA1, VGLL1, ALDH3A2, CCDC91, MPZL2, TRAPPC12, RHOD, COPB1, MRFAP1L1, NEK2, TYW1, ABHD4, WDR26,
LDHB, PSMA1, PRKCH, RALGAPB, CAB39, CKAP5, LRP10, RABGAP1L, ZNF419, LOC100129361, PGD, AZIN1, ALDH1A3, ATF7IP, CMTM6, NSD2, BCL2L13, FLII, RNF4, DDX47, HIPK3, BMAL2, ITCH, ADGRA3, SRCAP,
B4GALT4, EFHD1, ADGRF1, SLC16A5, RAB15, GPATCH2L, CST6, RND1, PP14571, ESRP1, MB, TACSTD2, NDRG2, S100A9, NCF2, GJB3, HCAR3, KATNBL1, VTCN1, STAG3L4, KRT15, TRIP11, FA2H, EYA2, ITGB6,
XDH, SCEL, CDC50B, SLC20A2, TJP3, TMEM248, MANSC1, PIGG, CMAS, DHX32, PANK3, NR2F6, FAM20B, GNE, SPP1, SRPRA, ETNK1, VAPB, DHX15, FBXL18, GALNT3, LTBR, GOLPH3, CAPN1, FAM193A,
DNM1L, LRP5, ELF3, CD46, TVP23B, MPV17, DHRS7B, HTT, RAB5IF, FKBP2, ARCN1, TMX2, PEX1, MKNK1, TACC3, DPY19L4, FOXJ2, SC5D, UQCC1, NUDT1, ABCA11P, MRPS35, CCDC186, LSR, CYP4F2,
TLR6, SPRR3, INHBB, SLC12A6, AGR2, ALPP, RAB25, MYH14, TRPM4, TUBBP5, ZCCHC4, FUT3, IL33R, SLC35F6, ARAP2, NCOA6, KHNYN, GDE1, EIF5, LAMA5, FRYL, ATG13, RPS13, MAB21L4, BID,
GFPT1, PGAP6, FXYD5, SUSD5, LGALS8, CLIP4, AKAP10, SLC4A1AP, OR7E14P, PLEKHG6, CHKA, SLCO1B1, JPT2, PACSIN3, TXNRD1, TMED10, EXPH5, ERG28, CPD, PTK2, SUN1, GORASP2, GTF3C2, SOX13, GOLPH3L,
P2RX4, RIT1, GALNT14, SPAG1, EPS8, INPP4A, RPN2, GATAD1, RSF1, FZD7, CHD3, MBOAT2, KRT19, RBMS2, VPS37C, GPR107, SYNE2, SLPI, PRMT2IP, TGM2, AKAP9, SLCO3A1, CENPA, CDC42BPB, DERA,
RPAP1, CKLF, TSPAN15, OSGIN1, LAMB3, ETNK2, KCNMB4, MDFI, THSD4, MST1R, HPSE, GDPD3, LAMA3, ATP2C2, PRSS16, IRF6, KLK6, SULT2B1, PTPRH, SRPX2, P2RY6, SH2D3A, CYP1A1, XPO4, ADAP1,
MMRN2, HOOK2, SAV1, TMEM62, TPI1, METTL18, PPCS, TRAF4, ITSN2, CNIH1, ASXL2, ARF1, GPR87, USP47, PLEKHA5, CTSC, NF1, HDGFL3, KAT6A, FOXM1, PLD1, PIGO, EPCAM, TP53I3, PHKB,
ARFGEF2, AFTPH, TRMT61B, ARFGAP2, CABYR, LDLR, RMDN1, F11R, TMEM106B, SRC, AGAP1, PYROXD1, GAPDH, AP1G1, GULP1, ERMP1, TOX4, ZNF274, GIPC1, CGRRF1, YARS2, PAPOLA, PIK3C2A, LAMC2, TSKU,
SNAPC5, LOC100507424, GABARAPL1, WFS1, PFKFB2, C1orf116, CHRM3, HOXA1, CBLC, GRB7, ADAMTSL3, MALL, ANO1, EHMT1, CNNM4, THSD7A, TMEM40, CLIC3, TMPRSS4, C6orf15, TGFA, PSMA3, NOTCH3, PARP2, CDS1,
ZNF318, B3GNT2, TIAM1, MTMR3, CASP4, PREB, FUT8, TLR5, CAST, PPP1R3D, C2CD3, TM9SF1, ST14, SUSD6, HSPA5, BCR, KCNK1, PSME4, MTERF1, GPN1, PLEKHA1, EPB41L1, SYTL2, TMEM258, MAN2B2,
PSMD7, CDKN3, IFT25, GADD45B, SLC33A1, DGCR2, CYFIP1, NMB, ALG12, ATP5ME, SHTN1, PPP2R5A, EVPL, ADORA2B, SLC7A11, COX10, RBM47, SSH3, COMT, SORL1, EPHX1, DDX11, C11orf58, TIMM10, B3GNT3,
EPN3, LCN2, ZNF165, ADAM23, ZSCAN31, FAM174B, EPS8L1, GPD2, COPS7A, HOMER1, MEAK7, NR2C2, BSPRY, AKAP13, GCNT4, SMAD3, TRRAP, HOOK1, KIF5B, FBXL14, IPO8, AKTIP, SLC29A2, SRP54, CTBS,
PKM, GALE, MYO6, CUL5, GPATCH2, CCNG2, TJP1, PAX9, PLEKHG3, NIPA2, SGMS1, IDS, NECAP1, MTCH2, TMEM87A, NUCB2, GALNT7, GCLM, DRC8, TTC19, LPP, USP5, TUBB4B, PLAU, OVOL2,
FEM1B, KCMF1, NRL, DAG1, PIK3R3, XPNPEP1, TMF1, CTNNBL1, FUCA1, TMED2, HYOU1, INPP5A, CES1, LGALS9, OTUD3, SERPINB5, RIMS2, COL9A2, SOX2, ADAM28, EGLN3, SLC9A8, TULP3, DOCK3, KLF3,
NPR3, SLC2A3, SHB, FZD6, ATAD2B, ATP6V1E1, ZC3H11A, GOSR1, TBL2, NME4, SLC2A4RG, ME1, CPAP, MED21, RNASEH1, BBS4, DLGAP4, TMEM214, FBXO34, IL4R, RMDN3, TMEM156, NIT1, DENND1B, TDP2,
PTPN6, PHF20L1, FGFR3, AAK1, ADGRG1, PEX19, COX6C, GAK, ATRAID, MSX1, SENP2, SLIRP, TRIP4, ADI1, WWP1, RNF103, NELFA, DEPDC1, ZFPL1, AUTS2, GALNT6, PSMC1, RPS7, SOS1, ACOT13,
BHMT2, DST, LITAF, VPS13D, MUC1, CYCS, G6PD, TMEM11, UNKL, SUCO, STAP2, MARK1, CALB1, PLLP, STRA6, PGCKA1, PPCDC, CLDN7, DHRS2, ATPAF2, VAV1, INPP4B, JMJD4, MAP4K2, FXYD3,
PTGS2, RANBP9, SCRN3, TMEM208, ADIPOR1, OR7E37P, SLC6A6, AKR1C2, BARX2, TTC17, ADK, IGF2BP3, ARHGAP35, PCDH1, WNT7A, TUG1, DCLRE1A, CINP, MARCHF6, ENPP4, LTA4H, YOD1, ALDH3B1, RAD21, RAB28,
KDM5A, ENPEP, C14orf93, PSPC1, BIRC3, GPRC5A, TMC6, ZNF354A, GSTT1, PSKH1, ARHGAP32, PRR15L, KBTBD2, CBX6, KAT8, IFT27, ORMDL2, TBC1D15, SBNO2, TOP1, RESF1, TBC1D5, AURKA, PLAGL2, MAPK9,
CD8A, CD9, TSPAN13, LTBP2, ARHGDIB, MON1B, PELO, NELFB, MRPL49, SPINT2, DYNLRB1, ENSA, RNPEP, OCLN, BCL7B, FBXO28, ANXA9, ERH, NHERF2, LILRB4, PTGES, AGO2, BCKDK, SLC2A10, ZDHHC7,
RPL36AL, GID4, CDC73, MERTK, MSLN, GNA15, KRT7, GCNT2, ZNF702P, CNTN1, FGFBP1, FOXE1, PTPRR, RNASE1, BICD1, XIAP, ABLIM1, NHLRC2, CHST11, NIPAL2, APLP2, NCOA3, CTBP2, EDEM2, DCUN1D1,
PLS1, CPNE3, DYRK4, LYN, SPRY1, ALDH3B2, RDX, CDCA3, AKR1C1, TNFRSF1A, MTHFD2L, MINDY2, SLC35A3, H2AJ, GOLGA5, MAGEF1, FNTB, GCFC2, ATN1, HDAC9, DLG5, SP1

Low expression (487):
CLDN15, ZNHIT1, CUL1, IDH3B, SETD1A, DLD, CCDC90B, CHCHD3, NDUFB2, VPS16, PMPCB, DDX31, MAP3K12, GSTK1, PRDM4, PITRM1, RAB23, CBLL1, DNAJC2, SLC4A2, GDI2, CCDC28A, EOLA1, TWF2, CUTA,
WDR70, MAP4, DDX49, MRPS33, NOL9, TMEM94, TNPO3, AP4M1, EOLA2, HNRNPA0, PLEKHO1, DUS4L, NAP1L1, SSBP1, RBM28, CZIB, RPS4X, ACADM, CCNG1, POP7, CAPZA2, PUS7, PGAM1, PITPNA, G3BP1,
IRGQ, RCL1, UBE2G2, COPS6, PSMF1, ATP5MF, SOX12, CRTAP, UBE3C, DYRK3, ZKSCAN1, TASOR2, NAA38, NDUFA7, KLHL26, TMEM165, REPIN1, FIS1, CYB561D2, ATP6V1F, STX2, SRPK2, SND1, U2AF1, PMM1,
ZNF277, MEPCE, MRPL16, ITPA, KLF6, CPSF4, ZBED1, ZNF3, PAXIP1, ABCF2, RPN1, SRI, ZNF428, APLP1, KLHDC10, TCAF1, FBXL4, NSFL1C, OSBP, PPID, RINT1, MAP3K3, RSU1, PRKRIP1, LSM7,
DLST, NUTF2, GTPBP3, TRIM21, BDH2, POLR2J, SAFB, AGK, LZTR1, CDK5, SAFB2, ORC5, GCC1, OGA, NUP205, BUD23, TNKS, ACTR1A, RPS5, MFHAS1, POLR1C, NRSN2, SMARCA4, MAK16, SNRPB,
ZNF282, RFC2, GTF2E1, UROD, HSD17B10, MPP1, CDC42EP4, CEP290, ANXA6, SACS, REXO4, PHOX2A, WTAP, RCC1L, BRF2, SLC39A14, USP36, DPYSL2, TSPAN31, KLHL21, HRAS, DBF4, CDIP1, AMPD2, CAT,
NT5C, RRP1B, RBBP4, MMACHC, PLOD3, H2AZ2, CD320, URB2, CNOT4, GATAD2A, WDR46, KLHL18, NONO, DIXDC1, IMPDH1, ECHDC1, TWNK, IFT81, POLR2J2, FAAP100, SRRT, NOP56, GLRX2, ISCA1, ASB6,
BIN3, MOCS3, HARS1, COPS2, HNRNPH1, LSM1, COG5, GDF11, NOC3L, ABHD6, NME1, MDH2, WASF1, TMX4, PEX16, KIAA0753, SLC25A10, RPL13P5, ILKAP, ATP5F1C, ZFHX4, CENPB, TMEM120B, NREP, PTDSS2,
PDHA1, PFAS, RAB35, FGFR1, SF3A3, ZSCAN32, EEF2, IGLL3P, CLASP1, BAG1, B3GNT4, SSRP1, PSMB8, COX15, RAB13, SMC6, NOP16, PTPRA, RBM23, PTCD3, CMTR1, COA7, PFKM, WDR82, NOC4L,
REV3L, PRICKLE3, HINT1, RWDD1, NDUFB11, TLN2, SYPL1, TEX2, KIN, GSTM4, HLA-A, PIDD1, ZNF212, SUPT5H, TUBB2A, RETSAT, PSMC2, RPL23, ZBTB24, EMD, C9orf78, FAM120C, PABPC4, MARCKSL1, FASTKD1,
IVD, NDUFA5, LARS1, DXO, SHQ1, SAP30, EIF2S3, EIF4H, CYREN, ABCB1, HPS6, HARS2, RBFA, H1-4, DNAJC7, CDK9, PRPF31, ENY2, KCTD2, BCKDHB, QTRT1, LSM12, TIMM8A, NEUROD4, RPL10,
POLR1E, RPL28, SLC25A3, UBE2M, GSDMD, MED14, ARC, DELE1, DOP1A, SPHK2, PHB1, DUSP7, NUP188, AMD1, CCDC25, CYBC1, USH1C, TAF6, CACNB3, APBB1, ROM1, KDM1A, FBXW4P1, HIF1AN, SEMA4G,
PARP3, MYL6B, S100A6, TRIM26, MAGED2, INTS9, TCTN2, IGFLR1, SIX6, PPIAL4A, C1orf50, ARF5, P2RX6, NAT10, CDC123, ZC2HC1A, GNB2, OPTN, COX11, KHK, R3HCC1, PLCG1, DPM2, TRAPPC3, TUBA1A,
URI1, PLEKHJ1, FOXN3, NDUFA8, IMPA1, SCARB1, ASB13, RHEB, PCMT1, PEPD, OPLAH, RNF138, POMT1, RPL11, ADISSP, SRM, TMEM43, SLC25A46, STAG1, GOSR2, CCDC88A, MRPL44, SLC6A8, KAT2A, STAT6,
RRP1, ZNF248, FASTKD5, MSL2, NAGLU, CORO1C, MRAS, FKBP1A, BAX, TEX264, ALDH18A1, DGKG, MATR3, STUB1, EVC, WDR3, CHPF2, DCUN1D4, MAPK10, TRIM24, WDR91, ADNP2, CNNM2, LAS1L, IPO5,
REEP4, MYBBP1A, CSNK2A1, APOC3, DIP2C, TCTN3, PRAF2, GRN, ATP13A1, NQO2, WDR47, FARSA, RPL14, GPX1, HECTD3, CDKN1C, CAPZA1, HOXC6, LUC7L2, NASP, ZYX, MKLN1, ZNF573, AKAP5, FAM13B,
TAF5, SHFL, ACACB, FADS3, TBCD, DPY19L2P2, SMARCE1, COQ4, LMAN2, PDE1C, PVT1, ARHGAP17, CLIP2, AP5S1, GNAI2, NUP85, ME3, DDRGK1, PARK7, NAA10, VKORC1, GTF2H1, EZH2, FAM216A, SEZ6L2,
SCN2A, MPC1, ZBTB40, CTNNB1, ICE1, MBD1, RNF34, OR1F1, PAK1IP1, EXOG, ANAPC5, DDX42, ARMC8, ITGAM, NPTX2, GIT2, EVI5, ATP6V0E2, METTL8, UTP20, PHTF2, TXNL4A, WDR13, SUB1, PODXL2,
SNX3, DRD5, SYNPO, CDC40, C1QBP, ARPC4, ALKBH4, JADE1, UBP1, NCAPH2, COL16A1, RRP9, MAVS, PLEKHO2, GNB5, ORC2, UBE2L6, KLF2, TMEM50A, HPS1, RBM22, RAPGEF2, RRP12, SFXN3, MYOD1,
DUSP2, IFT56, PTP4A2, CARM1, DES, HSD17B8, TUBB, FKBP11, RPL36A, AMBRA1, ETV2, CPT2
